Disease: congenital disorder of deglycosylation 1
Species: Rattus norvegicus
Database: Rat Genome Database disease ontology annotations
Description: A carbohydrate metabolic disorder that is characterized by global developmental delay, hypotonia, abnormal involuntary movements, and alacrima or poor tear production and that has material basis in homozygous or compound heterozygous mutation in the NGLY1 gene on chromosome 3p24.
Identifier: DOID:0060728
Synonyms: CDDG; CDDG1; deficiency of N-glycanase 1; NGLY1-CDDG; NGLY1-deficiency; NGLY1-related condition
Parent terms: is a autosomal recessive disease; is a congenital disorder of deglycosylation
Evidence codes: IMP mutant phenotype; ISO sequence orthology

Genes annotated directly (2):
- Ngly1 (N-glycanase 1): IMP PMID:32259258; ISO from OMIM; ISO from ClinVar PMID:16199547
- Ngly1<em1Ta>: IMP PMID:32259258
